Organism: Homo sapiens
Source: Enrichr library Rummagene transcription factors
Set type: gene sets mined from supplementary tables of open-access papers
Resource: https://rummagene.com/

Genes (320):
CBLL1, CPSF1, EBAG9, ZNF318, DKK3, PRSS12, TCEANC, EFNB3, PDGFA, GBP2, AARS2, GRK6, RNF169, PCGF5, LSR, NAPB, MBNL2, KLF4, SH3BP5L, NUP88, SDK1, TRERF1, CIART, USP24, PORCN,
DSE, JPH2, NME1-NME2, FBXO34, HYCC2, PAQR5, SPG11, ENTPD5, DPYSL2, TMEM185A, WDFY2, RSPH3, ZNRF1, BEND6, LBH, SCRG1, KLHL18, F2R, SPRED2, ACBD4, USP12, GPR85, CMKLR2, CDIPT, FAABTP,
ELF2, IFIH1, CDS2, SH3BGR, ATG16L1, HOXA3, SPTLC2, TMED7-TICAM2, FGF13, CSRNP2, ELFN2, ZNF169, ALG9, PABIR2, NLRC5, MRPS24, FBXL20, B3GNT2, FAM43A, ALDH6A1, DRD2, PRPSAP2, BCL9L, RRM2B, SYS1,
CBX6, PTPN23, METRNL, FAP, MAGEA4, PTPRK, GUCY1A2, SHOC2, MECOM, LIPT2, ADGRG7, ZNF879, CLASP1, PDPK2P, MMP1, SLC35E3, APOL2, SAMD12, EPB41L1, RPUSD4, UGGT1, STK38, MUS81, FOXD1, VPS37B,
TCEA3, LRRC7, SEC23B, PCNX2, STEAP2, MAGEA9, ST3GAL5, ETS2, DNAJB12, ZFAND2B, SHOC1, CCDC136, JAG1, HOXA7, PIP5K1C, ILDR2, FOXF1, GBP1, PNPLA2, METRN, AKNAD1, KIF3B, CACNA1A, TNFRSF10C, DOCK2,
GSDMD, TNFRSF10A, CCR10, NR2C1, NTM, MAGEA6, TMCC1, BOK, PDE5A, MAP3K5, WBP2NL, CDKN2D, MAGEA9B, PARP9, POLA2, FAM24B, HPS3, ZNF710, LMCD1, RFX1, BARD1, PDCD1LG2, MAP2K1, TMEM200A, NES,
TMED7, DGKQ, IFIT1B, CNTNAP1, KALRN, WNT5B, BMPER, FOXA1, CDC7, GAD1, AFF1, TIPARP, TRIML2, GCLM, GDNF, MFSD6, CHPF2, SELENOO, HOXA5, ARL4C, AHDC1, EPHB2, HLX, PPP2R2B, TNFAIP1,
U2AF1L4, CD47, NME2P1, RIPK2, AMBRA1, SOCS3, CTHRC1, BET1L, MSC, KCNIP3, SMAP2, NDFIP1, SLC25A30, JUP, APOL1, XPR1, MAGEA10, TSLP, PSMB8, IFIT1, TPCN1, ATP2C1, RARB, PCTP, ABLIM1,
BICC1, UNC119, GBP3, HOXB6, PTCH1, ARHGAP24, ERAP1, TANC1, OTUB2, PLAU, MAGEA3, TYRO3, USP18, PPM1M, ZNF880, ZFAT, FUT8, CUL7, NUP98, C5, SP110, TENT4A, SIPA1L1, LYPD6B, TRIM56,
IRF7, RUNX1, TMX4, RHBDF1, PHACTR2, IFI30, MAVS, CPNE2, USP41P, ZNF668, TMEM140, GEM, CITED2, KLHL5, HECW2, SRP54, PPFIBP2, RBM43, TRIM24, RAB33B, PDGFRB, RAPGEF2, RUNX2, PHF21A, VSIR,
BHLHE40, LYPD6, SMARCA2, FRY, STX16, FAM167A, GLDN, SNUPN, FZD6, RHBDF2, FAM24A, ARFGEF3, LEPR, SEMA3D, LDLRAP1, SLC25A44, NRGN, MEF2A, EBF1, DYSF, NME2, CBLL2, SH3GLB2, CASP1, MAGEA8,
MACF1, ST8SIA4, TNFRSF10D, STAMBPL1, BCO2, GSDME, IFIT3, DPYSL3, PTPRM, MYO6, DOCK10, CDC42EP4, PDPK1, ARHGAP23, PLEKHA6, ITGA4, MAGEA11, ANKS1B, ELK3, SLC22A17, PLCB1, PIGL, WFS1, ATP8A2, TNFRSF10B,
STXBP2, PURA, SLC37A2, EPC2, COG6, P4HA2, GLIPR2, TNS2, ZCCHC3, SLC46A3, RLIM, COLEC10, KCTD3, PCMTD1, GRK5, CNRIP1, FAM149B1, NDP, GARRE1, ROS1

Gene set: PMC9314667-Table 1.xlsx-Regulons-IRF7 IRF7
Study: PMC9314667
